GO term: cellular response to insulin-like growth factor stimulus
Species: Canis lupus familiaris
Database: Gene Ontology annotations
Description: Any process that results in a change in state or activity of a cell (in terms of movement, secretion, enzyme production, gene expression, etc.) as a result of an insulin-like growth factor stimulus.
Identifier: GO:1990314
Synonyms: cellular response to insulin-like growth factor
Parent terms: is a cellular response to peptide hormone stimulus
Aspect: biological process
Evidence codes: IEA electronic annotation

Genes annotated directly (2):
- SYAP1 (synapse associated protein 1): involved in, IEA
- SLC25A33 (solute carrier family 25 member 33): involved in, IEA
